TERF2 (telomeric repeat binding factor 2)
Homo sapiens, ChEA3 tissue library, all tissues

Content: genes co-expressed with the factor in samples of this tissue

Co-expressed genes (300):
TCF23, RP11-307A17.2, AGO3, ZNF793, ZNF556, TSLIG3C, MTND4P30, MCF2L2, FAM221A, FRRS1L, CA5A, RP5-1000K24.2, OLA1P2, IZUMO2, ZBTB25, ZNF528, SLC35E3, RP11-570L14.1, RP11-2I17.1, BCAS4, CYP3A43, CMB9-22P13.1, GEMIN6, USHBP1, CEACAM22P,
NPM1P25, XPNPEP3, C2orf92, NUGGC, OR7D2, ZNF726, TRAPPC2, MED18, ZNF969P, ZBTB8B, TOR1AIP2, TRIM73, ZNF843, AP4S1, CFAP97D1, TMEM192, RPS6KA5, RP11-648O15.1, CTD-2521M24.4, C6orf141, OPRD1, F2RL3, TAF8, MPV17L, FAM76A,
CCNB3P1, NIM1K, C15orf40, MORN3, TRMT10B, ZNF891, PEX26, MPLKIP, CNOT9, SLC1A6, YWHAQP5, FBXO36, OLA1P3, AP005901.1, VENTXP4, TCEANC2, PKD1L2, FOXL2NB, ADGRD2, AP006285.1, AP006285.2, RP11-331G2.6, PDE6A, MANSC1, RAD51D,
C5AR2, TRA2A, ZNF8, LRRC57, SLC9A4, CTC-281F24.3, HINFP, ZNF665, PTEN, P2RX5-TAX1BP3, MGC2752, PPP5D1P, ZNF445, LRRC36, PRXL2C, AC016712.1, SCIMP, NUDT19, EBPL, MAGEB10, CSPG4P12, TAS2R4, ZBTB8A, HERC2P5, C17orf75,
SPRYD4, CRPPA, ZNF90P3, NPFFR1, PLA2G4C, HERC2P8, RPP14, CTD-2547L16.3, TSPYL1, RP11-551L14.4, GABPB2, C2orf81, ACBD7, TSSC2, NMNAT1, BCL2L15, METTL21A, EXOSC6, GTF2IRD2, RP11-566K19.12, RPS20P22, DISP2, PSPN, RAB21, BNIP3P28,
PDZD7, AC073065.3, RP5-961K14.2, ZNF713, ZNF383, BNIP3P37, KIR3DX1, ZNF785, MARVELD2, ZKSCAN3, PIWIL2, ZNF674, PKNOX1, FBXO27, CASP2, ZDHHC24, YIPF4, HCAR1, NCMAP, CYP27C1, PGBD4, RILPL1, FUT2, LPO, GATD1,
FBXO48, CCDC150, C9orf85, PSMD10P2, XKR4, ZNF382, C2CD3, RP11-515E23.1, NIFKP4, RP1L1, CNKSR3, RASGRP3, ZNF7, RP11-586D19.1, C4orf36, AC074019.2, DAND5, RP11-111M22.2, SLC36A2, PDE4C, PRR19, CFAP92, RP11-15G8.1, CDHR4, CRX,
SLC25A16, SLX4IP, COQ6, WNT9B, IAH1, DRC8, RP11-153M7.3, LSM12, MED15P9, CATSPERG, KCNG4, STRC, PCDHGA8, ABC7-42404400C24.1, MTND2P12, ICA1L, ZNF26, TMEM236, LYPD5, RP5-859M6.1, TBC1D24, RP4-701O16.5, DNAJC24, CA5B, TMEM116,
ZNF99, SRSF6, WDSUB1, CCDC122, AC156455.2, ZSCAN22, ZNF169, ZNF716, LL0XNC01-116E7.5, CCDC163, SBF2, RP11-386I23.1, RAB33B, SPC25, KLHL33, ZNF829, GSTO2, CYB5R5, TMPRSS11BNL, RP11-1016B18.1, AFMID, MTFMT, TRAF3IP2, FRMPD1, RP11-44F14.1,
CMC2, RP11-266I3.1, TBL1XR1, LINC03042, ZNF835, FAM153CP, RP11-58E21.1, RNF115, ZNF506, PCDHA9, ZNF273, RP11-153I24.5, ZNF283, KCNH6, SAG, DMBT1L1, DHODH, GPALPP1, ZNF626, CACUL1, PPP1CB, GSDMA, CHRM5, ZNF814, MRPS17P1,
ZNF431, NOS1, THAP6, LRMDA, RP11-77H9.1, HSD17B13, IFT22, CHP1, OPA3, EFCAB11, EGFL8, CDKL5, SLC19A3, DET1, ZNF430, RP11-286N22.8, SKA1, TMEM33, METTL2B, INSYN1, ZNF850, RP11-686D22.3, KRT42P, SCAND2P, SAR1A,
RDH13, DAPK2, CRYBB2P1, CEP76, UNGP1, KCNE4, DPYSL2, POLN, GTF2IP7, AL354828.1, FRMPD3, C1orf167, SLC19A4P, TBXA2R, AC009967.3, PAAF1, TMEM213, RHBG, BAG4, SLC27A5, RP11-266L9.1, ANKRD10, RP11-680E19.1, TMEM41B, TMC7
